Organism: Homo sapiens
Source: Enrichr library Jensen DISEASES
Set type: genes associated with a disease
Resource: http://diseases.jensenlab.org/

Genes (14):
PELI1 CD40 TECRL MRPS22 HLA-DOB ITPKC MED30 CENPU BLK DAB1 FCGR2A PPM1L ZFHX3 BTBD1

Set: Kawasaki disease
